OMIM Gene-Disease Associations
Organism: Homo sapiens
Source: Harmonizome
Disease- or phenotype-causing gene mutations for heritable human diseases or phenotypes curated from biomedical publications

MAOA (brunner syndrome)
KTWS (klippel-trenaunay-weber syndrome; A rare congenital syndrome characterized by large cutaneous hemangiomata with hypertrophy of the related bones and soft tissues. (Human Disease Ontology, DOID_2926))
FGFR2 (scaphocephaly and axenfeld-rieger anomaly)
MTPAP (ataxia, spastic, 4)
PRDM5 (brittle cornea syndrome 2)
TAS2R38 ([phenylthiocarbamide tasting])
GPD1L (brugada syndrome 2)
H19 (silver-russell syndrome; OMIM mapping confirmed by DO. [LS]. (Human Disease Ontology, DOID_14681))
GINGF2 (fibromatosis, gingival, 2)
NDP (norrie disease; Norrie disease (ND) is a rare X-linked genetic vitreoretinal condition characterized by abnormal retinal development with congenital blindness. Common associated manifestations include sensorineural hearing loss and developmental delay, intellectual disability and/or behavioral disorders. (Orphanet Rare Disease Ontology, Orphanet_649))
MMP13 (metaphyseal anadysplasia 1)
B2M (hypoproteinemia, hypercatabolic)
GJB2 (bart-pumphrey syndrome; OMIM mapping confirmed by DO. [SN]. (Human Disease Ontology, DOID_0050658))
AURKC (spermatogenic failure 5)
KCNA1 (episodic ataxia/myokymia syndrome)
PCBD1 (hyperphenylalaninemia, bh4-deficient, d)
CYP2A6 ({nicotine addiction, protection from})
SKI (shprintzen-goldberg syndrome)
CD4 (okt4 epitope deficiency)
WAS (wiskott-aldrich syndrome; OMIM mapping confirmed by DO. [SN]. (Human Disease Ontology, DOID_9169))
ABCA4 (fundus flavimaculatus)
HBA2 (thalassemia, alpha-)
VAX1 (microphthalmia, syndromic 11)
PCK1 (?phosphoenolpyruvate carboxykinase-1, cytosolic, deficiency)
ACAD9 (acad9 deficiency; Acyl-CoA dehydrogenase 9 (ACAD9) deficiency is a rare disorder leading to a deficiency of complex I of the respiratory chain and is characterized by neurological dysfunction, hepatic failure and cardiomyopathy. (Orphanet Rare Disease Ontology, Orphanet_99901))
VUR (vesicoureteral reflux; A ureteral disease characterized by backward flow of urine from the urinary bladder into the ureter. (Human Disease Ontology, DOID_9620))
MCCC2 (3-methylcrotonyl-coa carboxylase 2 deficiency)
CR1 (cr1 deficiency)
PAX2 (papillorenal syndrome; Renal coloboma syndrome (RCS) is a genetic condition characterized by optic nerve dysplasia and renal hypodysplasia. (Orphanet Rare Disease Ontology, Orphanet_1475))
ITS (insulinoma; A benign tumor of the PANCREATIC BETA CELLS. Insulinoma secretes excess INSULIN resulting in HYPOGLYCEMIA.. A usually benign, well circumscribed neoplasm arising from the beta cells of the pancreas. Patients exhibit symptoms related to hypoglycemia due to inappropriate secretion of insulin. (Experimental Factor Ontology, EFO_0000549))
